Inh L5-6 SST BEAN1 - Brain
Homo sapiens, Enrichr library HuBMAP ASCTplusB augmented 2022

Set type: marker genes of a cell type
Resource: https://hubmapconsortium.github.io/ccf-asct-reporter/

Genes (104):
ACSL6, ADAMTSL1, AGBL4, AJAP1, AK5, AMER3, AMOTL1, ANK3, ANKRD34C, ANKS1B, ARPP21, ATP8A2, BTBD8, CABP1, CACNB4, CALN1, CDH18, CDH9, CNKSR2, CNNM1, CNTN3, CNTN4, CNTN5, CREG2, CYP46A1,
DLG2, ERICH3, FAM135B, FAM153B, FAT1, FBXL7, FRRS1L, GABRA1, GABRA2, GABRA4, GABRB2, GABRG1, GABRG3, GAD2, GJA1, GLRA3, GPR83, GRIN2A, GRM1, GRM5, GRM7, HCN1, HECW1, HMGCLL1, HS6ST3,
KCNB1, KCNH5, KCNV1, KIF1B, KRT222, KSR2, LARGE1, LGI1, LHFPL6, LRFN5, MCF2L2, MTUS2, NAPB, NDST3, NEGR1, NRXN3, OLFM3, OPCML, OTUD7A, PCSK2, PDGFRB, PEX5L, PLCXD3, PTPRG, RASGRF1,
RBFOX1, REPS2, RIMS1, RIMS2, ROBO1, RYR2, SCN2A, SCN2B, SCN8A, SEMA5A, SGSM1, SLC60A1, SLC7A14, SV2B, SVOP, SYNPR, SYT1, SYT16, TAFA2, TENM4, THSD7B, TNKS, TRHDE, TRPC4, UNC13C,
UNC79, UNC80, VSNL1, VWC2
